Relations of Homo sapiens UBBP4 in curated interaction databases, through Pathway Commons

UBBP4 interacts with ADARB1 (BioGRID) [PMID 32433965]; CUL4B (BioGRID) [PMID 28225217]; CYLD (BioGRID) [PMID 27591049]; LMBR1L (BioGRID) [PMID 31073040]; LOXL2 (BioGRID) [PMID 31409639]; MCM2 (BioGRID) [PMID 25963833]; MCM5 (BioGRID) [PMID 25963833]; STIP1 (BioGRID) [PMID 33239621]; VCP (BioGRID) [PMID 36300783]; WWP2 (BioGRID) [PMID 31048545].